Daunorubicin
Homo sapiens, Harmonizome dataset CTD Gene-Chemical Interactions

A natural product found in Actinomadura roseola. (Chemical Entities of Biological Interest Ontology, CHEBI_41977)

Link: http://ctdbase.org/detail.go?type=chem&acc=D003630
Set type: chemical
Association: gene-chemical associations by manual literature curation
Measurement: association by literature curation

Genes (74):
EDN1, ABCC1, BID, NPHS1, MT1A, EGF, KRT8, AKT1, SMPD3, TP53, AKR1B10, BAX, SERPINE1, DFFA, CAT, EDNRA, TLR4, TNFSF10, SLC22A16, CASP8, IL6R, VIM, SOD2, GSTM1, CBR1,
VCAM1, PARP1, BCL2, KRT19, AKR1A1, PTGS2, VEGFA, EIF4EBP1, ANGPT1, ICAM1, APEX1, TNF, F3, CCL4, CYBA, TGFB1, APOC3, CXCL8, NCF2, CASP3, ANGPT2, ANXA2, MAPT, TNNT2, NR3C1,
PPARG, NQO1, NCF1, PRKCZ, BIRC5, NOX4, APOB, MTOR, RELA, SP3, PLAT, AKR1B1, FASLG, PRKCD, NPC1, ABCB1, CBR3, TYMS, CCL2, SMPD1, EDNRB, VDR, RPS6KB1, NPPB
